microRNA set: AVPR1B
Species: Homo sapiens
Database: miEAA, miRTarBase mature

microRNAs (1):
hsa-miR-335-5p
